PMC6957369 F3
Homo sapiens, Enrichr library PFOCR Pathways 2023

Study: PMC6957369
Set type: genes read from a pathway figure of a published paper
Resource: https://pfocr.wikipathways.org/

Genes (22):
CCL20 CD40LG CXCL1 CXCL2 FAS FASLG GADD45A IL1A IL1B IL2RA IRF1 MMP10 MMP7 MYD88 NFKB1 NOS2 PTGS2 RELA SELE SELP TNF VCAM1
